Disease: primary autosomal recessive microcephaly 2 with or without cortical malformations
Species: Rattus norvegicus
Database: Alliance of Genome Resources disease annotations
Description: A primary autosomal recessive microcephaly that has material basis in homozygous or compound heterozygous mutation in the WDR62 gene on chromosome 19q13.
Identifier: DOID:0070293
Synonyms: MCPH2; primary autosomal recessive microcephaly 2; primary microcephaly 2 with or without cortical malformations; primary microcephaly type 2
Parent terms: is a autosomal recessive primary microcephaly
Evidence codes: IEA electronic annotation

Associated genes (2):
- Mapkbp1 (mitogen activated protein kinase binding protein 1): implicated via orthology, IEA based on Wdr62 (Dme)
- Wdr62 (WD repeat domain 62): implicated via orthology, IEA based on WDR62 (Hsa), Wdr62 (Dme), Wdr62 (Mmu)
